# RBPJ

Organism: Homo sapiens
Source: Harmonizome dataset JASPAR Predicted Human Transcription Factor Targets 2025
Set type: transcription factor
Association: target gene-transcription factor associations predicted using known transcription factor binding site motifs
Measurement: association by computational motif search

recombination signal binding protein for immunoglobulin kappa J region. The protein encoded by this gene is a transcriptional regulator important in the Notch signaling pathway. The encoded protein acts as a repressor when not bound to Notch proteins and an activator when bound to Notch proteins. It is thought to function by recruiting chromatin remodeling complexes containing histone deacetylase or histone acetylase proteins to Notch signaling pathway genes. Several transcript variants encoding different isoforms have been found for this gene, and several pseudogenes of this gene exist on chromosome 9. [provided by RefSeq, Oct 2013] (NCBI Entrez Gene Database, 3516)

Genes (2177):
SERPINF2, NOD2, H4C15, SLC39A13-AS1, CD300A, H3C7, CRYZ, TYW3, RPS6KA2, HMGCL, ELOF1, KRTAP11-1, ZFP1, DMTF1, PDPK1, NDUFA2, MRI1, TRAF6, RAG1, TRIM6-TRIM34, PCF11, USP25, EED, OR5B2, RBAK-RBAKDN,
PXYLP1, JPH2, OR4F17, EVI5, MAP4K2, CT45A8, IKBKE, SUCNR1, LY6G5B, ATF3, LCE4A, SGK3, BPIFA2, LGALS7B, IL9R, EMC2, DTX3, PGLYRP4, OGFOD1, CA8, CAMK1G, CMC4, HMGCR, TMEM74B, DNAJC24,
CBY3, KLKB1, DCDC1, MYOM2, PPP1R9A, DMRTA1, BFAR, OR10C1, FPGT-TNNI3K, GBP6, CAV1, MEST, DEDD, NCR3LG1, FTSJ1, FPR3, KRTAP2-3, CCN5, RABL3, UBE2U, SHISA4, RASGRF2, APOC1, GHDC, PARG,
TPR, B3GNT8, PPT2, NTHL1, FHIP1A, CYP4X1, CT45A10, TRIM26, HTR4, ADAM21, NUDT21, KRTAP4-1, CIITA, SYNJ2BP, SYNJ2BP-COX16, MAP2K5-DT, EXOSC10, SPATA9, SLCO1A2, CER1, CLEC18C, NOSIP, COL21A1, CSNK1A1, KCNH8,
UBE2Z, LNX1, ADGRE1, WDR35, CLSTN1, PGLYRP3, LTF, TPRX2, SHBG, LANCL3, RGS22, CDH17, TMEM212, NUP205, SPRR5, NLGN4Y, EPHA1, ITGB8, SLC37A1, CRISPLD2, MLIP, RFC5, TSPAN32, MMP1, AKR1A1,
XAGE3, ZNF155, ZNF37A, RPL15, LCE3C, UCMA, SFTPA2, KCNA6, ATAT1, LDLR, OR4D11, FUT5, POLR1D, ITIH5, NLRP10, FAM90A1, IL11RA, IL36B, RAB41, NKX2-6, MYH4, PIP4P2, MACROH2A1, XAGE1A, PRKACB,
DNTTIP2, ZCCHC3, ENY2, ADAMTS19, PRR5-ARHGAP8, SLC35B4, RSL24D1, CA10, VPS35L, GABRP, PPP1R12C, H2AC11, CRIPTO3, OR5W2, HOGA1, TIRAP, GTF2I, CHMP7, SLC38A3, PCDH10, FYCO1, BMX, CLASP1, S100A9, CD276,
LCE1E, PET117, ACTL8, C1QTNF7, CPAMD8, SELE, SLAIN1, SNCAIP, WFIKKN2, PARN, HIGD1B, NUDT19, OR12D1, PCDHB16, ARID2, XAGE2, CCDC191, TOGARAM2, MT1H, SLC19A3, NUDCD1, MEP1B, OR5M3, MRLN, CTR9,
GKN1, DDX59-AS1, H2AB2, TAF11L7, BRD8, STK24, OR8K1, OR5B12, NKAPL, DDI2, ARHGEF9, KRTAP9-6, PSEN2, HABP2, PCDHB11, TNFRSF19, ABCA8, PPP1R17, FMO4, MOBP, SPANXN1, RGS1, PAMR1, CALCRL, GALNT15,
OTOGL, NPSR1, MOV10, VTA1, ATP6AP2, KDM4A, OR4M2B, PSKH2, NUDT10, OR52E2, FANCB, FNIP2, CLDN2, MOSPD2, HLA-A, NCOA1, AKR1C1, UPK3B, INSL5, BTLA, PDE8B, CCDC61, CYP3A7-CYP3A51P, SAYSD1, ZFX,
CT45A7, LRIF1, RIN2, DMRT2, WBP4, COMT, CLEC4D, TMEM208, BPIFB4, AP2A2, BCKDK, ACKR4, RNF141, XPO5, SPACA4, ZNF341, OCM2, ZNF181, VAMP7, VRK3, SIRT4, CASP5, LNX2, DNASE1L3, SLC16A13,
CARD14, MED27, CD99, P2RY4, RAB43, GDF9, HSD11B1L, RNF144B, BGN, GLYATL1B, ERLN, CHST4, PDK4, SRRD, KCNA4, KCNA5, SLC35F4, RIBC1, THRA, KCNA10, MRPL18, SLC29A4, PPAN-P2RY11, NEK2, AURKB,
ASAH2, NDUFAF6, GPD1, DHX34, PRR29, S100A7A, TCEAL6, RSPH1, ARPC4-TTLL3, GPR75-ASB3, MAGED4, COX16, TNFAIP6, TCP1, FYRD1, IL5RA, PLAGL2, TIMM17B, KLK1, CATSPER1, FAM131C, GTF2B, FLAD1, HPS4, ITGA6,
KRT35, OR4L1, LRRC37A3, FCRLB, AGER, ATF6B, BMS1, MROH7, PCDHGA1, SCML4, SERPINB10, ZNRF3, DES, PDCD4, PRSS58, MED30, SEC31B, ANKRD1, MEGF8, OR52I2, CT83, TPO, MAP3K8, KRTAP5-7, ABCA4,
NCK2, LARP6, ZNF346, A1BG, PAM16, ATF6, COA3, SLC30A3, SLC30A2, DNALI1, PJA1, PTGES3L, OR4K1, ZNF467, UGT1A5, SLC6A4, DNAJC5G, MUTYH, GPR75, S1PR1, TLR2, PODXL, OSCP1, ZMYND8, MRPL37,
SPAG7, TXNRD2, TSPAN3, PROC, BMPR1B, DEPP1, IGF2R, EFCAB14, RPP25L, ZNF627, CDHR1, FHL2, LRRC43, TBK1, TAF6, KCNJ12, LONP1, MMACHC, R3HDM1, ACADS, OLFML2A, PNKP, GIMAP5, GIMAP1, GPR137C,
PPFIA2, ENPP6, BBS1, MYT1, RBM43, GIMAP1-GIMAP5, ROPN1L, CAVIN3, PCID2, OR13G1, NCOA3, SPAG11B, WDR75, UBAP2L, SIAE, ERAP2, OR4P4, STOML2, TREML2, RGL4, SIRT5, NAGK, SCGB2B2, PCDHA3, MSH3,
IGSF21, BCAN, SRBD1, HLA-DQB2, PPP1R26, PLA2G2A, LGALS16, PBLD, MOG, IGSF8, CEL, CNTD1, XG, HOXD4, SCD, FJX1, TLL2, ZNF541, ATP2C2, NUP98, BRD2, FCF1, CCM2, ACBD5, UBE4A,
SLC27A2, EXOSC3, CYP4Z1, GALNT18, ANXA7, ABRACL, GRPR, CYP27B1, OR1L6, OR1L3, ZNF189, FOLR2, LRRC53, TREX1, AMTN, MRPL50, AREL1, HOMER2, EGFL7, CHAMP1, NAB1, TRPS1, OR6C70, PIGT, TANC1,
COX7B, KLHL31, AMBP, FXYD6-FXYD2, CDK8, DMBX1, IL6, SSBP3, CRACR2B, WBP1L, OSTN, ASB5, LEAP2, PRR23D2, CAVIN2, ATP5PO, STIMATE, ZNG1A, STIMATE-MUSTN1, H2AC4, HNRNPA1L3, GUCA1ANB-GUCA1A, ZNF836, FCRL3, LRRC7,
PDHX, HOOK2, LEPROT, CYSLTR1, PSMD8, UBE2D4, AGO1, URGCP, SULT1C4, EIF3E, GALNT2, PLS1, PLCE1, CYSTM1, FOXB1, GUCY2C, ABCG4, NPRL3, MED12, CHGA, KRT27, ZDHHC5, PDYN, NAPSA, PIGU,
ZDHHC15, SULT4A1, CD44, OR4F3, MTMR9, MTMR11, ST3GAL5, FOXD4L1, FOXD4L3, POP5, GATA4, NFIB, COQ8A, POLR1H, PALS2, PCARE, SOFU1, JHY, TAF11L2, NCKAP5L, VSTM5, AUP1, SLC51A, AOC1, RPS17,
CCDC124, SOAT2, L3MBTL2, OR2T2, HTRA2, CPAP, CD27, NDUFA12, GOLT1A, UQCR10, HMGB1, PSTPIP1, RBP3, PLXNA1, ETV5, BCAT2, NFU1, SLC43A1, NDUFV2, KIF20A, SMIM10L2B, FREM2, MED7, LDOC1, RNASE4,
PCDHB12, REXO2, MNAT1, LRRCC1, H2AB1, UTY, NEK1, LHX8, LAIR2, THY1, SERPINE3, SLC17A4, LGALS13, ARCN1, LYZ, ANKRD53, LRRN3, CPE, DEFB113, DEFB110, RAPGEF4, EXOSC2, SREK1IP1, FOXO4, HSFY2,
DNAH1, IL2RG, SPNS1, SDCBP, CEPT1, LYVE1, GLCE, OR51A7, ATP11C, MYH15, PCDHGC3, GCSAM, RPL27, OR51E2, FMC1-LUC7L2, GARIN6, WASH8P, OR51C1, SERPINB7, KCTD18, TAGAP, ZNF85, PCDHGA3, SMR3B, CDH15,
OR4A16, TNP1, TAC4, NOX1, OR14C36, MT1A, KRTAP10-8, PPY, CHP2, CDC14C, GPR174, PAPSS2, DKK2, ABRA, CENPI, LYPLA2, TTC8, CDK18, MMP26, AGFG1, TRIM42, PBOV1, OR4S2, IRAK3, ECSCR,
CD1B, LCE1A, FSIP1, IARS2, BMP15, BZW1, CCDC190, LGALS3, H2BC4, SLC17A1, SYT9, DAOA, IFI35, P2RY13, TMED7, TMED5, DQX1, EBLN2, GOLPH3L, CYP8B1, DGAT2, CCNY, SDSL, PXDN, FAM81B,
PBX2, MYO1B, STK4, LY6G6F, SLC16A7, TINAGL1, THAP3, KIAA0232, KLRF1, MCMDC2, ABCB11, MYH1, CBARP, TAF11L12, KPLCE, MAB21L3, HSD17B7, SARNP, TRIM23, TMEM167A, TENM1, PMPCB, LRP12, LECT2, SNX18,
OR13C3, DCANP1, PRPF39, WIPI1, RRN3, CYP21A2, RTL3, ETNPPL, SRSF1, MGP, LRIG1, MRPL33, DCUN1D4, A1CF, PTGDR2, TLR8, OR8H2, PATE2, NDUFB4, SLC10A5, ZSWIM4, OR51B4, DEDD2, ALG10B, BEND2,
ASDURF, SPAAR, PIK3CG, OR1S1, SPANXA2, ZNF80, KLHL9, GPR45, SESN3, MFF, DLC1, CSF2, PHF24, GET1, GNPDA1, PCNX4, PCDHGA4, UGT2B10, DNAJC12, DEFB134, RTP5, MGA, IRGM, SCAF1, STXBP3,
DCLRE1A, CIC, FAM120AOS, SPANXB1, PEX5L, EXOSC9, BRDT, FOXS1, BRIP1, UNC5D, PLTP, RSRC1, ACTN1, TMEM256, GLDN, DEFB132, PSMD12, SLC38A1, HNMT, WNK3, MKNK2, MYCBP2, FAHD2A, TRAPPC8, CDK20,
ZNF140, ISLR, RRH, STAT5A, RASGRP2, CCDC180, RAB29, NUPR1, TMEM134, TMEFF2, SNX33, DPM3, HTR1A, CPA2, SH3BGRL, GLT1D1, IGFALS, PRM3, SPATA31E1, CXCR4, EFCAB8, RPGRIP1L, GJE1, PLBD1, THADA,
SLC13A4, CNPY4, GTF2F1, NEK5, NEK9, GBA2, MAGEA11, KRT16, BARHL2, TMEM181, ELANE, SNN, ZNF385C, TBC1D26, CARD9, CROCC2, MGAT5B, GSK3B, VAC14, COL5A1, UQCRQ, THEM5, CCNI, TEX36, SMG7,
LARP1B, INPP5J, GRIP2, GPRC5D, HMBOX1, AMACR, IL17F, LPA, LOXL3, MAGEC2, SLIT3, TSC2, SET, SMCO2, NDUFB8, STEAP1, ABCA6, RTP3, INTS9, MAP2K4, PSMF1, VCY, TBC1D3, WRAP53, TRUB1,
TPX2, SMDT1, LEMD2, KIF27, PFDN6, OCSTAMP, RPS6KA3, OR1L1, HAS2, UBE2W, SLC39A5, MFAP5, CCT8, SNX3, ESRRB, FOLR3, GFAP, HSD3B1, GJB4, TIAM2, VSTM2L, SGPP2, ADTRP, MRPL54, MAP7D3,
PSD3, CYB561D1, SLC35G5, SACK1G, PEMT, ZNF502, FGD1, RENBP, MYO7B, PDE6B, SOX6, LURAP1L, CAMK1, SRC, EIF2AK4, HNF4G, ACR, DDX49, SLC25A13, PARK7, CD40, CTU1, PRSS16, SGSM2, MSRB2,
IFRD2, SLC9A7, GJD3, EXOC3L4, ATP2B3, TACR1, DENND3, OPN5, COPE, TINAG, HNF1B, PTK2B, SDCBP2, SLC25A2, KIF5C, IQCF3, TBC1D3B, ELOVL7, HEYL, GLP1R, ZNF224, ZNF226, ZNF227, VN1R4, OPRM1,
OR10H5, ZNF727, DDC, MCRIP2, SINHCAF, ODR4, ANGPTL8, TBC1D3G, RESF1, TMEM94, PRXL2C, PRAG1, TARS1, MICOS13, LOC112694756, DYNC2I1, CFAP119, STPG4, GPR15LG, DUT-AS1, TBC1D3I, GNG14, OPN1MW3, SCYGR2, HOXA13,
ABHD14A-ACY1, SPDL1, NOTCH2, SPAST, HMBS, EMD, SRSF11, USP35, ANTXR1, AARD, ZCCHC10, ZNF84, HELQ, NUP153, ZFP14, CDH11, BCL2L2, NPTN, TDRD15, MRPS18C, ZNF782, DKC1, CLRN1, IFI44, RNLS,
SAP30BP, EBLN1, HDAC3, RGS18, CLIC6, GAGE10, LRRC40, TMEM107, TTBK1, MRPL42, ZP2, HTR2A, PRAME, PRR15L, SUN5, PSORS1C2, TLCD2, CLPSL1, SPTLC3, MSH4, PPP1R3B, KCNK16, DDX59, OR51I1, LOXL1,
POFUT1, METTL14, OSBPL10, POLE4, ZNF566, MYO1F, TRNT1, CHD7, ATMIN, NUDT13, ZBTB32, IVL, DTNA, TIMM9, ERP44, NQO2, ARRDC4, ETFB, PCDH1, KIAA0319, BIRC6, SUSD4, HAUS5, GPR21, SIRT2,
LRCH3, PDE7B, CALN1, CCL1, RUNDC3A, OR5K1, ZNF662, CYP2E1, CUL4A, ECT2, ZCCHC9, RELL2, MLLT10, INHBE, ELF3, MCF2L, SIX3, RTKN2, SRSF5, SLC22A14, OR2A25, ZDHHC12, SLC4A11, RNASEH1, TUBA3D,
CLDN5, IRF6, PYDC2, KIN, LRRC8C, CCDC97, BBS10, C1QTNF4, C1QTNF5, DUS2, SPDYA, ZFP2, KIAA0586, RECQL5, KRTAP6-2, WIPF2, GPR87, MKLN1, FCAMR, VSIG2, GAPT, EMILIN2, GC, GCG, MED26,
ANO4, SUGT1, AHCYL1, YPEL2, OR6N2, MEGF10, MRTFB, ATP5F1C, NECTIN4, RTL9, ALKAL1, MAGEB6B, TMEM270, MINDY4B, DRC5, REDIC1, NSRP1, AAGAB, ZNF837, RAB33B, MARCO, IL27, ADCY6, EXD1, SPATA13,
SPATA19, SPTA1, RDM1, IGIP, AZIN1, WDR13, HPCA, RGS6, PSG8, ZNF493, HIGD2B, B9D2, MTX1, CTSE, NUMBL, PLA2G12B, AGAP3, SULT1E1, FGB, TAAR9, IST1, ARHGEF37, CTXN2, SAMD8, COPS2,
COPS6, WBP2, SIAH1, AKR1B1, MS4A2, FOXE3, SCGB1D2, MRAS, SHOC2, HTR1F, MEFV, SPATA6, CD5L, SERINC2, ERICH6B, NMRAL1, PRKD2, FAM163B, ANKRD66, ICAM3, ARR3, PXMP2, ADORA1, OR2M5, PSMD5,
CST1, CST5, COL18A1, PLAU, HIF3A, GRINA, HBE1, ARHGAP27, TMEM132E, TMEM132A, LRRC49, GAL3ST3, CHMP2A, CABP7, AS3MT, LETMD1, EVC2, LMNB2, HS3ST4, ACD, ZNF816-ZNF321P, CMTM2, CNBD1, FZD9, SH2D3C,
CDH8, FBLL1, NUTM2G, POU3F2, EPX, DCAF8L2, PIK3C2G, USP30, NPAS4, AP4E1, HECW1, ITPKC, BCAS4, PTGES3L-AARSD1, OR10G4, FOXP3, PTPN2, PTPN7, GSTP1, HSFY1, EIF3H, ADAM29, GPR17, SOX30, OR4M1,
TMEM88, LMCD1, RPUSD4, OTX1, NELFE, VPREB3, LOC102724023, CD22, PFKFB2, MAP3K4, MARVELD1, XYLB, RPL31, TXNDC15, CLCF1, SSH3, TIE1, SH3GL3, DEFB105A, GAD1, SLC22A4, OR5M10, FNDC3B, CORO2A, ASGR2,
MID1IP1, ZFAND4, CDK19, B3GNT5, LBX2, LBX1, SIRAL1, LEMD3, TMEM121, ZNF699, OR1D2, SARS2, BET1, TGFBR2, ZNF616, ATF5, GUCY2F, HAS3, FAM221B, SLC9C2, CA6, OR5F1, PGAP2, MUSK, NNT,
SIGLEC7, NOL7, NUDT2, ARHGAP33, KCNJ9, NME4, BCS1L, ZBTB40, ZNF816, CCNB1, DDN, KRT25, SOX12, SLU7, NBEA, DCAF4L2, EPS8L3, PI16, FGD2, OR11H7, HECA, TRAP1, SACM1L, RNF14, GJA1,
MBNL2, TIMCC, DNAJC6, FRMD6, PKNOX2, CPNE9, ZDHHC14, CHORDC1, PCDHA6, PEX5, PCDHB10, MAGEB1, RUNDC1, BBS4, HMCN1, UTP20, ARF5, FCGR2C, OR51B5, SLC22A25, RPL14, UIMC1, RBM46, IL7R, PNPLA7,
SLC35A3, FOXD4L4, TIMM23B, SMCP, COL13A1, DYNLRB1, TBX10, KRTAP7-1, OR51M1, OR52E1, DOK1, DOK7, PAPOLG, MASP2, RPS5, ABCC12, MIPEP, SLC2A4, ARHGEF35, SPRR2D, OR51E1, ZNF221, VN1R2, PHF10, CCER2,
STUB1, HBG2, LCE3D, LCE3E, RPL10L, GBP4, PDE4D, MT4, ELAPOR1, TTLL13, KAT14, TAF11L13, SKIC2, CCDC198, FAM174C, H3-3B, PALS1, MARCHF10, MSANTD5, H1-7, PPDPFL, ZNF723, CFAP107, CFAP73, MDFIC2,
LCE7A, SMIM44, CHD9NB, CSP2, VPS13D, CEND1, RIPK2, KLHL18, TMPPE, CHCHD3, PPIH, HERC4, TEAD2, THYN1, MRPL12, TCEANC2, GAR1, TBC1D10A, SFSWAP, ZNF785, HSPA13, MAP3K11, SRRM4, TASP1, GLB1,
CCDC59, ARFGEF3, PHYHD1, NR2E3, FUT9, PURG, CYP2J2, TRPM3, VOPP1, AGBL2, MSANTD3, ANXA4, TRAF3IP3, WRN, OR14A2, STAG2, ACAD8, CENPK, YME1L1, FBXL18, TMC4, MPO, PAEP, PPWD1, PTGER3,
GIMAP7, OOEP, DRAM1, CEP295NL, MATR3, SOX10, SLC26A1, TERF2IP, CARD16, SIX6, FLT3, ZMAT5, FAM3B, ZRANB3, ZDHHC19, DDX43, FAM178B, HCN2, BAZ2A, PPM1K, STPG1, PNPLA1, TBC1D2, ZNF444, TMPRSS9,
CWF19L1, MMP24OS, FDX2, ATP5MF, H2AZ1, ATP5MF-PTCD1, SMIM29, CCDC163, NDUFAF8, ZNF892, ZNF302, DRC7, AGXT, ZNF213, ALDH3A2, UBA6, NFKBIB, SERPINA2, SYAP1, CLEC4E, HBP1, SMIM21, KRT3, NPIPB15, MRPL48,
IMPACT, CSPG5, AIDA, ACSM3, FAM25G, FAM117B, IFT54, CALD1, WARS2, PCDHGA12, DGKB, RNF31, SPATA6L, TCEAL7, ADH6, GNRH1, AOX1, MYRFL, MS4A15, TDRD3, ZNF717, PKD1L3, TNNT3, IL22RA2, IGFL3,
SLC26A7, PDE6D, FSIP2, MALSU1, IRF1, ZBTB11, ZSWIM1, GMPR, OVOL2, CLDN20, PYROXD1, HNRNPCL4, SFT2D1, ASRGL1, LMNTD1, YPEL1, USP3, GIPC1, NAXE, YAE1, NFILZ, ACP4, H2BC18, LY6S-AS1, DRC11L,
ITGA3, MZB1, CHMP4B, IQCJ-SCHIP1, OR2T35, OR2T33, IL26, BPNT1, SPATA16, ADGRL3, CALU, DCK, CBLL1, OR4D6, IGLL5, SLC6A20, NFKBIZ, TP63, LSMEM2, RPS4Y2, TRAK2, TAAR6, PRR30, LRP3, PHF3,
SEC14L1, COX6C, PCDHGA5, PRMT2, HNRNPC, SDE2, ZMIZ2, RSPH10B2, LYG1, CORO7-PAM16, TUBB, DYDC1, ZNF132, DAZL, RAP1B, PCED1B, PCDHGB6, GP1BA, PYHIN1, OR3A3, HSPB3, NAV3, ZWINT, TIGAR, ATXN10,
ANKRD35, OR51F2, PAQR8, ETS1, CCDC28A, UBD, LAMP5, DNAJB2, MAGEA12, TMPRSS15, KLRC4-KLRK1, TBXAS1, TAS2R40, NKPD1, KRTAP9-2, GGH, JAM3, PXK, IQSEC3, MRGPRX1, ORMDL3, FBXL4, PMCH, ZNF32, PNLDC1,
DEFB105B, TENM3, FTSJ3, OR5M11, PHF5A, CHRNB3, CLEC16A, TCEAL2, MYO1H, TAX1BP1, IL6ST, SBF2, SPINK13, RAPGEFL1, TRIM44, RPS6KA1, MINPP1, LEFTY1, KIF20B, NFKBIL1, CXCL5, ANKRD34C, TMEM63A, TNIP3, LZTFL1,
ARHGAP11A, CRCT1, DIRAS3, CROT, DOCK3, CCSER1, TUBB3, DRAM2, ASB18, OR6Q1, APOA4, SLC15A5, CSTL1, CABS1, SIRPB1, STRIP1, CRISP3, GRXCR2, HYAL4, OR2B6, SSTR1, ZDHHC8, ISG20L2, CRBN, CD200R1L,
SLC46A1, TRO, TREM2, AGTRAP, ZNF17, CFHR4, FER1L6, TARP, TSSK4, LIPC, FAM170B, IL12RB2, PCDHA7, AMY1C, TELO2, OR52D1, ULBP2, PPP2R1A, MON1B, PGA3, ERCC6L2, SLC35A1, TOX4, SRGAP2, PYROXD2,
CSAG1, METAP2, TBC1D8, CNOT11, ARMCX5-GPRASP2, TSPAN8, WDR64, IQCF2, SF3B2, FMO3, OR2T8, CXCL10, PLEKHA8, UNC93A, FAM13C, PDE4B, SULT1B1, PLPP6, PWWP3B, GARIN2, PRAMEF33, CCDC197, SELENOV, OOSP4B, FAM240A,
ETDC, SSU72L2, SSU72L1, SSU72L4, CIMIP4, SPATA31F1, H2BN1, OR52N5, OPTC, PLA2G2D, CCDC171, LYPD2, GNMT, CLEC4A, NCR1, FCHSD2, DND1, OR4D1, ATP10B, GSTA5, ANTXRL, FBXO47, RNF123, ANKS4B, PCDH17,
MROH9, SOD3, MAPK8, CCL15, SERPINA9, PPIAL4E, MUC13, DDHD2, PFKM, CKAP4, SPATA2, PLET1, OXSM, ECH1, CDHR4, AQP8, RAD51AP2, LCE6A, KRTAP19-4, ZNF138, SULF1, ATP6V0A1, RPA3, FBXO38, ZNF674,
PRKG2, ECM2, ANKRD37, EXOSC8, TECRL, MAEA, ZNF730, NCAPG, OR2AE1, SLCO1C1, GLMN, GEMIN5, DBF4B, NTNG2, TNMD, CLN8, TXK, NLRP9, ZBBX, MAP4K5, CD226, CLEC2A, AXIN2, SEC16B, ANXA2R,
DUS1L, PODN, GYS2, SLC39A13, PEX26, HBB, CCDC38, DLX4, SMIM3, PPIAL4D, PPIAL4G, GNAO1, ZNF518A, ZNF793, CXCL2, DEFB106B, OR12D3, RBM3, GPR25, ARHGAP11B, OLFM4, NME7, TCF7L1, NCF1, NBPF19,
BLZF1, CRB1, TXNDC9, PPARG, PTX3, OR2Z1, RXFP3, SLC26A4, SLC6A2, CD4, CFHR2, DNAJC5, PCDHGA10, PTGFRN, ARL5C, CHODL, ITFG2, SIN3B, PLEKHA5, GZMK, PRRT3, TMEM178A, ADPRH, OR2D2, GDF3,
BEST2, HCFC1, METAP1, NPVF, PIRT, SLC2A8, EDRF1, PKD2L2, SPCS2, UBN2, RCAN1, TUBGCP6, MCHR2, IRAG2, MEAK7, UTP11, EIPR1, TAF11L14, YJU2B, CCNP, SHOC1, ZNG1C, TAF11L6, TAF11L4, ARHGAP11A-SCG5,
GCNT2, HPGDS, MEIS1, EDC4, NID2, CHRNA1, KLK9, ZNF335, CLUH, OR1E1, KCTD21, SRCAP, GP2, GNG4, SEC22A, AGR3, WBP2NL, TIMM10B, ARRB2, MMP17, JMJD1C, FAM171B, DPYSL5, PRAMEF1, BRF2,
ZPBP2, MGARP, P4HA1, WDTC1, RTN2, CELF2, ZNF586, ZNF589, VPS45, SYK, RUNX1, PSME4, ACYP2, TBCE, BUD23, QARS1, SELENON, TAMALIN, PDK2, ZNF300, PPT1, NRP1, ZNF841, RPL37A, TMSB4Y,
HSD17B4, CMC1, SWAP70, AMMECR1L, POC1B-GALNT4, SLC40A1, ZMYND11, KIAA1143, PUS3, NGDN, KCNJ10, CYP7B1, TNS2, LAG3, RANBP17, NFX1, AREG, HOXB8, DHRS3, UMAD1, ATRAID, EPHB1, ZNF268, PRPS2, ATP2A2,
KCNE2, ZSCAN20, REL, NPRL2, GRIA2, OR2J2, PDZD7, SERPINA10, TRIP4, ADAMTS5, ZNF432, AGA, PEX12, PTP4A2, RNF26, TUBB2B, CDKL2, SPATA31C1, HOXC11, BRIX1, PCLAF, ABTB3, PLAAT5, RLIG1, FAM90A17,
FAM90A16, FAM90A9, TAF11L10, SPMIP5, FAM90A15, FAM90A20, FAM90A5, FAM90A13, FAM90A8, FAM90A18, FAM90A14, FAM90A3, DHDDS, RORA, CELSR1, AMPD3, RBP7, ZNF160, EMC8, FBLN5, CHTF18, RPLP0, FGF20, DEPDC1, VGLL2,
SPRR4, ZBED6, HYPK, CRYGS, LMLN, GYPE, ZC3H11A, PSMA6, PRXL2A, DRC9, UFSP2, FBXO17, MOB1B, IL20RA, RAD51B, PSMA5, DNAJB6, TTF2, SLC19A1, ZC2HC1A, LCN15, OR12D2, ASB12, DSG3, CCDC63,
OR10A7, PCDHB2, HEATR9, EXO5, GUCA1C, PCDHA2, OAS2, PTPRC, HPR, ITFG1, LRIT2, PIWIL2, STON1-GTF2A1L, ZNF445, ASB4, OR2T4, BABAM2, CFAP96, PHACTR2, MKRN2OS, XRCC4, MMAA, ZFP42, LGALS14, RBBP8NL,
AEN, YBX1, AFF3, ZIM3, USP11, TAAR5, CNGB3, CHSY3, DNTT, SNAPC3, NPFFR2, FAM177B, RPL4, TMEM67, BPI, MXI1, SPANXN4, TSKU, RND1, LLGL1, UBE2D2, PLEKHS1, ZNF679, OR4D10, SLC9B2,
OR5AK2, ABCD3, LRRC39, GSTO1, NPEPPS, NLRP7, PRDX4, ZC2HC1B, MEIG1, KRTAP20-1, PGBD2, WWTR1, OR13C9, TNFSF10, GRIA1, CHAC1, NINJ2, IQCJ, KIAA1586, ZNF501, TOM1L1, ADCYAP1R1, IFNA5, SNRPN, PTPRF,
TRIM61, KRTAP22-1, KRTAP22-2, CREB3L1, S100G, PGA4, LRRC70, RPF2, TRPA1, OR7D4, CNOT10, PPP2R2B, SPRR2G, PNLIPRP1, CLDN12, TAF11L11, OR52P1, CALHM4, RHEX, KCTD3, ALS2, EPC2, OR52M1, STATH, H3C13,
ARTN, CFH, GPC6, CLEC9A, SLC4A4, PCDHA12, NFKB1, PHF6, WFDC1, STAMBPL1, ZNF479, CIB3, UPF3A, ALDH1A1, COMMD3-BMI1, LUM, PLK1, GIMAP8, ADAD2, KCNJ1, AFM, FTO, FFAR3, RTCB, ZBTB10,
CUL7, HSP90AB1, TLR6, SLAMF8, EGF, ID1, OPN3, IL16, ABCA9, OR52E5, ACSL5, DPP7, OR2T5, CAVIN4, LIPT2-AS1, SPMIP9, UBA1, HS6ST2, MUC7, VTI1A, MTPAP, TCF21, PABPC1L, ZFYVE16, TRMT10B,
ANKRD30B, SULT6B1, PKN1, CA3, UBE2A, FSD2, EEFSEC, SLC35G3, SIX2, SNRPE, GSPT2, TAF6L, NIPA1, BPHL, PPM1B, PRPF38B, ARMC8, TRIM32, PUM3, PRR20G, MRFAP1L2, SCYGR7, ADAM15, MRPS24, PLA2G4E,
NCAM1, IKZF3, GPATCH3, TMEM125, SEPSECS, ZNF469, CLEC3B, NHLRC2, TSPAN7, TPRG1L, PLN, KIR2DL4, SUCLG1, RBM33-DT, SLC17A3, HOXD9, ASB13, BPGM, PLEKHG1, SPRTN, PTPN12, HFE, CITED1, WDR11, FAT3,
LIN7C, ZNF34

Link: https://ncbi.nlm.nih.gov/gene/3516
